Relations of Homo sapiens CYTIP in curated interaction databases, through Pathway Commons

CYTIP interacts with ABRAXAS2 (IntAct/BioGRID) [PMID 26186194, 28514442, 33961781]; ARX (IntAct/BioGRID) [PMID 21653829]; BABAM2 (BioGRID) [PMID 33961781]; BLK (BioGRID) [PMID 26186194, 33961781]; CYTH1 (IntAct/BioGRID/HPRD) [PMID 11867758, 23469018, 26186194, 28514442, 32296183, 33961781]; CYTH2 (IntAct/BioGRID/HPRD) [PMID 12606567, 26186194, 28514442, 33961781]; CYTH3 (IntAct/BioGRID/HPRD) [PMID 12606567, 26186194, 28514442, 33961781]; DCX (BioGRID) [PMID 33961781]; EDEM2 (IntAct/BioGRID) [PMID 26186194, 28514442, 33961781]; FGFR3 (IntAct) [PMID 32814053]; HBB (IntAct/BioGRID) [PMID 26186194, 28514442, 33961781]; KIF9 (IntAct/BioGRID) [PMID 32296183]; LARP7 (BioGRID) [PMID 29845934]; MAX (BIND) [PMID 12808131]; MCRS1 (IntAct/BioGRID) [PMID 32296183]; MYC (BIND) [PMID 12808131]; SCNM1 (IntAct/BioGRID) [PMID 32296183]; SHANK3 (IntAct/BioGRID) [PMID 21653829]; SOCS1 (BioGRID) [PMID 23469018, 29991678]; SPRED1 (IntAct) [PMID 32814053]; TAF1 (BIND) [PMID 12808131].